Organism: Homo sapiens
Source: miEAA, miRWalk GO mature

microRNAs (48):
hsa-let-7b-5p, hsa-let-7e-5p, hsa-miR-1-3p, hsa-miR-100-5p, hsa-miR-101-3p, hsa-miR-103a-3p, hsa-miR-106a-5p, hsa-miR-10a-5p, hsa-miR-124-3p, hsa-miR-125b-5p, hsa-miR-128-3p, hsa-miR-1301-3p, hsa-miR-130b-3p, hsa-miR-142-3p, hsa-miR-148a-3p, hsa-miR-148b-3p, hsa-miR-149-5p, hsa-miR-155-5p, hsa-miR-16-5p, hsa-miR-17-5p, hsa-miR-181a-5p, hsa-miR-186-5p, hsa-miR-18a-3p, hsa-miR-21-5p, hsa-miR-23b-3p,
hsa-miR-26b-5p, hsa-miR-27a-3p, hsa-miR-30a-5p, hsa-miR-30b-5p, hsa-miR-30d-5p, hsa-miR-30e-5p, hsa-miR-320a-3p, hsa-miR-320b, hsa-miR-324-3p, hsa-miR-331-3p, hsa-miR-335-5p, hsa-miR-423-5p, hsa-miR-425-5p, hsa-miR-589-3p, hsa-miR-615-3p, hsa-miR-877-3p, hsa-miR-9-5p, hsa-miR-92a-3p, hsa-miR-92b-3p, hsa-miR-93-5p, hsa-miR-935, hsa-miR-98-5p, hsa-miR-99a-5p

microRNA set: GO0005834 heterotrimeric g protein complex
